# Elevated circulating malonyl carnitine concentration

Organism: Homo sapiens
Source: Human Phenotype Ontology gene annotations

The concentration of malonylcarnitine in the blood circulation is above the upper limit of normal.

Genes with this phenotype in their diseases (1):
- MLYCD (malonyl-CoA decarboxylase): malonic aciduria (OMIM:248360)

Identifier: HP:6001315
Synonyms: Elevated Blood C3DC level; Elevated C3DC in plasma; Elevated levels of malonylcarnitine in blood acylcarnitine profile; Elevated plasma malonylcarnitine level
Parent terms: is a Abnormal circulating fatty acid anion concentration
